meiotic progression prophase variant
Caenorhabditis elegans, WormBase phenotype annotations

Animals exhibit variations in any process necessary for the progression through prophase during meiosis compared to control animals.

Identifier: WBPhenotype:0001824
Parent terms: is a meiotic progression during oogenesis variant; is a meiosis variant
Child terms with annotated genes: pachytene progression during oogenesis variant (299); diplotene progression during oogenesis variant (320); diakinesis progression during oogenesis variant (113)
Further genes annotated only to more specific terms: 410

Genes whose perturbation gives this phenotype (20):
- mrg-1 (Mortality factor related protein 1): (allele) WBPaper00040569
- fem-3 (Sex-determination protein fem-3): (allele) WBPaper00035521
- hil-5 (Histone H1.5): (RNAi) WBPaper00005486
- rad-54.L (DNA repair and recombination protein RAD54-like): (allele) WBPaper00056624
- C14C11.2 (YDG domain-containing protein): (RNAi) WBPaper00005486
- hil-4 (Histone H1.4): (RNAi) WBPaper00005486
- lpd-2 (LiPid Depleted): (RNAi) WBPaper00005486
- asb-1 (ATP synthase F(0) complex subunit B1, mitochondrial): (RNAi) WBPaper00005486
- xnd-1 (X chromosome NonDisjunction factor): (allele) WBPaper00037683; (RNAi) WBPaper00005486
- C49C3.7 (Coiled-coil domain-containing protein 176): (RNAi) WBPaper00005486
- hal-3 (uncharacterized protein): (allele) WBPaper00057092
- fog-1 (RRM domain-containing protein): (allele) WBPaper00035521
- rad-51 (DNA repair protein RAD51 homolog): (allele) WBPaper00056625
- ZC317.7 (YDG domain-containing protein): (RNAi) WBPaper00005486
- gck-1 (Germinal center kinase 1;non-specific serine/threonine protein kinase): (RNAi) WBPaper00035301
- spd-2 (Spindle-defective protein 2): (RNAi) WBPaper00005486
- syp-4 (Synaptonemal complex protein 4): (RNAi) WBPaper00035253
- ZK1127.4 (Protein BCCIP homolog): (RNAi) WBPaper00005486
- tra-2 (Sex-determining transformer protein 2): (allele) WBPaper00035521
- hmg-3 (FACT complex subunit ssrp1-B): (RNAi) WBPaper00005486
